Organism: Aspergillus nidulans FGSC A4
Source: Gene Ontology annotations
Aspect: biological process
Evidence codes: IBA biological aspect of ancestor; IEA electronic annotation; ISA sequence alignment

Genes annotated directly (3):
- mpkC (mitogen-activated protein kinase mpkC): involved in, ISA PMID:15882418
- pbsA: involved in, IEA
- sskB (putative MAP kinase kinase kinase SskB): involved in, IBA; IEA

GO term: p38MAPK cascade
A MAPK cascade containing at least the p38MAPK (MAPK14) MAP kinase, or Hog1 in yeast. It starts with the activation of a MAP3K, and the consecutive activation of a MPK2K and of p38MAPK. The cascade can also contain an additional tier: the upstream MAP4K. The kinases in each tier phosphorylate and activate the kinases in the downstream tier. The p38MAPK cascade is activated by stress signals, including hyperosmolarity, as well as by G protein-coupled receptors, growth factors, and cytokines, and results in cellular responses such as cell proliferation, cell differentiation, apoptosis and inflammation.
Identifier: GO:0038066
Synonyms: p38 cascade; p38 MAPK cascade
Parent terms: is a MAPK cascade
